Relations of Homo sapiens TRIM5 in curated interaction databases, through Pathway Commons

TRIM5 interacts with API5 (BioGRID) [PMID 35831314]; ATF1 (BIND) [PMID 15806162]; ATF2 (BIND) [PMID 15546613]; ATG13 (BioGRID) [PMID 35545034]; BCL3 (BIND) [PMID 15829968]; BTBD1 (HPRD) [PMID 12878161]; BTBD2 (IntAct/HPRD) [PMID 12878161]; CANX (BioGRID) [PMID 35545034]; CFTR (IntAct/BioGRID) [PMID 26618866, 35156780]; CHUK (BIND) [PMID 15494311, 15808510]; COIL (BioGRID) [PMID 26748714]; CREB1 (BIND/IntAct/BioGRID) [PMID 15806162, 28514442]; CREBBP (BIND) [PMID 15808510]; CTNNB1 (BIND) [PMID 15592430, 15829968]; CUEDC1 (IntAct/BioGRID) [PMID 28514442, 33961781]; CUL3 (BioGRID) [PMID 35563538]; DAXX (BioGRID) [PMID 32545337]; DCXR (BioGRID) [PMID 33961781]; DSCR9 (IntAct) [PMID 35914814]; E2F1 (BIND) [PMID 11799067, 15574337]; E2F2 (BIND) [PMID 15574337]; E2F3 (BIND) [PMID 15574337]; E2F4 (BIND) [PMID 11799067, 15525513, 15782160]; EHHADH (IntAct/BioGRID) [PMID 32296183]; ELK1 (BIND) [PMID 15806162].
TRIM5 interacts with EP300 (BIND) [PMID 15494311]; ERBB2 (BIND) [PMID 15380516]; ERCC3 (BIND) [PMID 15893730]; ESR1 (BIND) [PMID 15808510]; ESX1 (BIND) [PMID 15897875]; EWSR1 (IntAct/BioGRID) [PMID 20211142]; EXOC4 (BioGRID) [PMID 35831314]; FAM9C (BioGRID) [PMID 33961781]; GTF2B (BIND) [PMID 15897875]; H3-4 (BIND) [PMID 15494311]; HDAC3 (BIND) [PMID 15494311, 15829968]; IFI35 (BIND) [PMID 15380516]; IKBKB (BIND) [PMID 15494311]; IKBKG (BioGRID) [PMID 21512573]; ITSN1 (IntAct) [PMID 35914814]; JUN (BIND) [PMID 15546613, 15806162]; KAT5 (BIND) [PMID 15829968]; KIF14 (BioGRID) [PMID 31586073]; KIF20A (BioGRID) [PMID 31586073]; KLF2 (BIND) [PMID 15735666]; LAMP2 (IntAct) [PMID 32814053]; LGALS3 (BioGRID) [PMID 27693506]; LGALS8 (BioGRID) [PMID 27693506]; LRPPRC (BioGRID) [PMID 35545034]; LZTR1 (IntAct/BioGRID) [PMID 20211142].
TRIM5 interacts with MAP3K1 (BIND/BioGRID) [PMID 15829968, 21512573]; MAP3K11 (BioGRID) [PMID 22078707]; MAP3K7 (BioGRID) [PMID 21512573]; MBD1 (BIND) [PMID 14633992]; MBD2 (BIND) [PMID 14633992]; MBD3 (BIND) [PMID 14633992]; MECP2 (BIND) [PMID 14633992]; MED1 (BIND) [PMID 15989967]; MKRN3 (IntAct/BioGRID) [PMID 22493164]; MNAT1 (IntAct/BioGRID) [PMID 22493164]; MPP7 (IntAct/BioGRID) [PMID 32296183]; MTURN (IntAct/BioGRID) [PMID 32296183]; MYC (BIND) [PMID 15856024]; MYCN (BIND) [PMID 15660126]; N4BP1 (BioGRID) [PMID 35545034]; NCOA3 (BIND) [PMID 15808510]; NCOA4 (BioGRID) [PMID 35545034]; NCOR1 (BIND) [PMID 15829968]; NCOR2 (BIND) [PMID 15494311]; NFKB1 (BIND) [PMID 15494311, 15829968]; NFYA (BioGRID) [PMID 35831314]; NIPSNAP2 (BioGRID) [PMID 35545034]; NTAQ1 (IntAct/BioGRID) [PMID 32296183]; ORC2 (BIND) [PMID 15910003]; OTUB2 (BioGRID) [PMID 23105109].
TRIM5 interacts with OTUD6A (BioGRID) [PMID 23105109]; PCBD1 (IntAct/BioGRID) [PMID 20211142]; PHB2 (BioGRID) [PMID 35545034]; PIAS1 (BioGRID) [PMID 25880753]; PIAS2 (BIND) [PMID 15580267]; POLR2A (BIND) [PMID 15565158, 15808510, 15829968, 15899964]; PRKCG (BioGRID) [PMID 20395553]; PSMC2 (BioGRID) [PMID 22078707]; PSMC4 (BioGRID) [PMID 22078707]; PSMC5 (BioGRID) [PMID 22078707]; PSMD7 (BioGRID) [PMID 22078707]; RB1 (BIND) [PMID 15716956]; RB1CC1 (BioGRID) [PMID 35545034]; RBL2 (BIND) [PMID 15525513]; RELA (BIND) [PMID 15494311, 15652748, 15660126]; RUNX1 (BioGRID) [PMID 28536267]; RUVBL1 (BIND) [PMID 15829968]; RUVBL2 (BIND) [PMID 15829968]; SERPINB13 (BIND) [PMID 15829968]; SGTA (IntAct/BioGRID) [PMID 32296183]; SH3GLB1 (IntAct) [PMID 32814053]; SNAI1 (IntAct) [PMID 25203322]; SOCS1 (BioGRID) [PMID 29991678]; SP1 (BIND) [PMID 11988536]; SQSTM1 (BioGRID) [PMID 20357094].
TRIM5 interacts with SRF (BIND) [PMID 15806162]; SUMO1 (BioGRID) [PMID 21490953, 25880753, 26748714]; TAB2 (BIND/BioGRID) [PMID 15829968, 21512573]; TAB3 (BioGRID) [PMID 21512573]; TAF1 (BIND) [PMID 15899964, 15988478]; TFPT (BioGRID) [PMID 33961781]; TNFAIP3 (BioGRID) [PMID 23105109]; TRIM21 (BioGRID) [PMID 16775307]; TRIM32 (IntAct/BioGRID) [PMID 22493164]; TRIM34 (IntAct/BioGRID) [PMID 16828831, 22493164, 33961781]; TRIM35 (BioGRID) [PMID 16775307]; TRIM6 (BioGRID/HPRD) [PMID 11331580, 16775307, 16828831]; TRIM6-TRIM34 (BioGRID) [PMID 33961781]; TRIM67 (BioGRID) [PMID 36215168]; TSGA10IP (IntAct/BioGRID) [PMID 32296183]; TUBA8 (BioGRID) [PMID 32296183]; UBASH3A (IntAct/BioGRID) [PMID 32296183]; UBB (BioGRID) [PMID 22078707]; UBC (BioGRID) [PMID 21512573]; UBE2D1 (BIND/IntAct/BioGRID) [PMID 15494311, 19549727]; UBE2D2 (IntAct/BioGRID) [PMID 12878161, 18312418, 19549727]; UBE2D3 (IntAct/BioGRID) [PMID 18799573, 19549727, 26212332]; UBE2D4 (IntAct/BioGRID) [PMID 19549727]; UBE2H (IntAct/BioGRID) [PMID 19549727]; UBE2K (IntAct/BioGRID) [PMID 19549727, 32296183, 32814053].
TRIM5 interacts with UBE2N (IntAct/BioGRID) [PMID 19549727, 26212332, 30503508]; UBE2U (IntAct/BioGRID) [PMID 19549727]; UBE2V1 (IntAct/BioGRID) [PMID 19549727]; UBE2V2 (IntAct/BioGRID) [PMID 19549727]; UBE2W (BioGRID) [PMID 30503508]; UBQLN2 (BioGRID) [PMID 30442662, 33277362]; USP15 (BioGRID) [PMID 23105109]; USP2 (BioGRID) [PMID 23105109]; USP21 (BioGRID) [PMID 23105109]; USP39 (BioGRID) [PMID 23105109]; USP5 (BioGRID) [PMID 23105109]; XPO1 (BioGRID) [PMID 26673895]; XRCC5 (BIND) [PMID 15910003]; YARS1 (IntAct/BioGRID) [PMID 28514442, 33961781]; YES1 (IntAct/BioGRID) [PMID 32296183]; YWHAE (BIND) [PMID 15494311]; ZBTB17 (BIND) [PMID 15856024]; ZBTB33 (BIND) [PMID 15543138]; ZWINT (IntAct/BioGRID) [PMID 20360068].